GO term: MIS12/MIND type complex
Species: Schizosaccharomyces pombe
Database: Gene Ontology annotations
Description: A multiprotein kinetochore subcomplex that binds to centromeric chromatin and forms part of the outer kinetochore. It helps to recruit outer kinetochore subunits that will bind to microtubules. In humans, it consists of MIS12, DSN1, NSL1 and PMF1.
Identifier: GO:0000444
Synonyms: MIND complex
Parent terms: is a outer kinetochore
Aspect: cellular component
Evidence codes: IBA biological aspect of ancestor; IDA direct assay; IEA electronic annotation; IPI physical interaction; ISS sequence or structural similarity

Genes annotated directly (4):
- mis12 (MIS12/MIND complex Mis12): part of, IDA PMID:29180432; IBA
- mis13 (MIS12/MIND complex Mis13/Dsn1): part of, IEA; ISS; IBA
- nnf1 (MIS12/MIND complex subunit Nnf1): part of, IDA PMID:29180432; IEA; IBA
- mis14 (MIS12/MIND complex Mis14/Nsl1): part of, IPI with mis12 PMID:15369671; IBA
